Organism: Homo sapiens
Source: Harmonizome dataset DisGeNET Gene-Disease Associations
Set type: disease
Association: gene-disease associations curated from genetic association studies
Measurement: genetic association by data aggregation from genome-wide association and other genetic association studies

Genes (12):
SMOC1, CPLANE2, TADA2A, TBC1D32, PCSK5, SHH, HOXD13, QSOX1, FN1, IFT172, DYNC2H1, AATF

Gene set: Vater Association
Link: https://www.disgenet.org/browser/0/1/0/C0220708
